# protein folding chaperone complex

Organism: Canis lupus familiaris
Source: Gene Ontology annotations
Aspect: cellular component
Evidence codes: IBA biological aspect of ancestor; IEA electronic annotation

A protein complex required for the non-covalent folding or unfolding, maturation, stabilization or assembly or disassembly of macromolecular structures. Usually active during or immediately after completion of translation. Many chaperone complexes contain heat shock proteins.

Genes annotated directly (3):
- HSPB8 (heat shock protein family B (small) member 8): part of, IBA; IEA
- CCDC47 (coiled-coil domain containing 47): part of, IBA; IEA
- CDC37L1 (cell division cycle 37 like 1, HSP90 cochaperone): part of, IBA

Genes annotated directly: part of, IEA (18):
BAG2, BAG3, CDC37, DNAAF2, DNAJC2, DNAJC9, HSP90AA1, HSPA14, PSMG2, PSMG3, RPAP3, RUVBL1, RUVBL2, SDF2L1, SPAG1, STUB1, TSC1, WDR83OS

Further genes annotated to more specific terms (21):
A0A8I3MLU2, A0A8I3N9I8, A0A8I3NEG4, A0A8I3NL51, A0A8I3P5Z4, A0A8I3QHB2, BBS10, BBS12, CCT2, CCT3, CCT4, CCT5, CCT6A, CCT6B, CCT8, CCT8L2, HSPD1, LOC100686930, LOC119876513, MKKS, TCP1

Identifier: GO:0101031
Parent terms: is a intracellular protein-containing complex
Child terms with annotated genes: chaperonin-containing T-complex (21); HSP90-CDC37 chaperone complex (2)
